Organism: Danio rerio
Source: Gene Ontology annotations
Aspect: biological process
Evidence codes: IBA biological aspect of ancestor; IEA electronic annotation; ISS sequence or structural similarity

Genes annotated directly (5):
- cart1 (cocaine- and amphetamine-regulated transcript 1): involved in, IEA
- cart3 (cocaine- and amphetamine-regulated transcript 3): involved in, IEA
- gdf15 (growth differentiation factor 15): involved in, IBA
- si:ch211-191i18.4 (si:ch211-191i18.4): involved in, IEA
- spx (spexin hormone): involved in, ISS

GO term: negative regulation of appetite
Any process that reduces appetite.
Identifier: GO:0032099
Synonyms: down regulation of appetite; down-regulation of appetite; downregulation of appetite
Parent terms: is a negative regulation of response to food; is a regulation of appetite
